microRNA set: DNMT3B
Species: Homo sapiens
Database: miEAA, TransmiR Transcription factors precursor

microRNAs (26):
hsa-mir-6514, hsa-mir-636, hsa-mir-1304, hsa-mir-107, hsa-mir-10393, hsa-mir-6805, hsa-mir-3912, hsa-mir-29a, hsa-mir-10396a, hsa-mir-612, hsa-mir-4485, hsa-mir-943, hsa-mir-3064, hsa-mir-217, hsa-mir-324, hsa-mir-581, hsa-mir-8075, hsa-mir-663a, hsa-mir-3124, hsa-mir-29b-1, hsa-mir-3648-2, hsa-mir-4639, hsa-mir-5047, hsa-mir-5087, hsa-mir-320a,
hsa-mir-12136
